Organism: Homo sapiens
Source: ChIP-Atlas target genes
Method: ChIP-seq peaks within 1 kb of the transcription start site, averaged over public experiments; at most 1,000 genes are listed

Genes ranked by mean peak score (1000):
MTRNR2L2, MTRNR2L8, GSN, S100A2, RGPD2, RGPD1, YJU2B, SCRT2, SPATC1L, KMT2A, TRIB1, SMARCD2, EMP3, MARCHF4, STAT6, SUN1, RFX1, LY6K, SLC25A45, VILL, LATS1, RFFL, MAPRE2, ISG20, BNIP3L,
RBBP8NL, YJU2, IL1R1, MOB1B, TNXB, KRT8, LMNA, VIM, BFSP1, XYLB, GBA1, CHI3L2, CMIP, IQSEC3, MARCHF2, ABCB6, STK40, IKBKG, IFRD1, CRKL, FABP6, CABLES2, OBSL1, INHA, SPRED2,
SIAH2, HEPH, NFE2L2, SPMIP8, C3orf86P, ZNF165, GLIS1, TAGLN2, SH3GL3, LARP1, MSANTD3, TFPI, MBNL2, ADGRG1, SLC22A23, KRT80, ERCC1, LRRC37A3, DNAJC6, KCNMA1, P4HTM, SULT1A4, SULT1A3, ANK1, HNRNPH1,
NDST1, MAN2A2, GPHRA, TRAPPC3, NIBAN2, BTNL10P, ADGRF4, SLFN14, PPOX, NUAK1, HMBS, MACROD1, GPHRB, PTPRM, ST6GAL1, POLG, SMPD3, CHRM4, S100A16, PLEKHG4, TRIM16L, ERMAP, GATAD2A, TLR6, MTRNR2L9,
CNKSR3, AHCYL1, GP6, SDE2, C4orf51, RABEP2, NFE2, GRHL2, POGLUT3, TMEM170A, DAGLB, MAP3K7CL, FGF1, TMBIM1, CYP1B1, DNAJB2, SLC44A2, RHBDD2, RUNX1T1, BEST3, POLR3B, VWA5A, TBC1D22A, CAMKK1, TJP2,
C17orf58, PTMS, SAMD4A, MAP7D1, SPATA1, GNG5, ENHO, NPAS4, S100A3, SACK1A, C21orf58, POLR2J3, TMPRSS11F, PCGF5, ACVR1, SLC5A11, LRIG2, NEBL, SSBP1, HERC1, KIFBP, BMERB1, UPK3BL1, RC3H1, CPA4,
SMAD3, CAPS, FCRLB, PPP6R1, DHRS9, CALHM5, SSC5D, CTNNAL1, PKP3, MRPL1, CHCHD2, TTC39A, RELT, ZBTB38, ZNF76, TRIP6, CIB3, VWA7, RXRA, PI16, TET3, SPAG9, FAAP20, CSRNP1, CEP15,
TMEM9, ENKUR, TRAF3IP3, RGS9, MICALL1, ZNF668, GAL3ST4, PPIL2, CDC42SE1, SLC39A14, TBX2, SCG2, POLD4, TCAF2, TMPPE, GLB1, NUF2, COL7A1, PUS10, CCDC92B, LTBP3, SF3A3, COMT, SLC39A3, CAV1,
USP6NL, SP2, ABHD2, ERBB3, GP1BB, CREB5, SLC45A4, DRG2, CAPN2, PKD1L2, HDAC6, DYNLT4, BTBD19, SCN9A, PCIF1, MFSD6, ZCCHC24, MIDEAS, HK1, SEC14L1, FRA10AC1, GYPB, HRH1, FDXR, TBX19,
LZTFL1, FKBP8, NCOA4, LDB3, GYPE, FBXO5, NME1-NME2, NME1, IL18, INO80C, TAF7, ARFGEF2, MICALL2, CSF1R, MILR1, TRIM65, KCNS2, PHLDA2, TRIM5, LOC388282, SRXN1, TMPRSS13, TEX2, PRAME, PAM,
SNX12, EEF1A1, C20orf141, VGLL4, VAMP5, ATXN7L1, TRAPPC9, CYTH1, PRR15L, NPAS1, TNFRSF12A, PAXBP1, UROD, INPP4B, ANKRD40, RAI14, MTF2, LSMEM1, ZBTB42, NFKBIA, EFR3A, USP32, MAP2K3, PEX3, P2RX6,
ADAT2, UTP3, CD59, CELF1, RCAN1, ZNF3, GNAL, DCLRE1B, AP4B1, TLE2, STX16, SMG8, RBBP5, RUNDC3A, BAIAP2, CCDC33, RNF224, NUP107, LYL1, UNKL, TFR2, PCBP3, TCP11L2, CLCN3, PIK3C2G,
TFAM, PLD1, SYNC, OMA1, DAB1, DNM2, ABHD16A, PHF19, TNFAIP3, S100Z, TM4SF19, TNFSF9, PRIM2, HDAC7, MAST2, HDAC9, SSBP2, RAB29, NNMT, CLCF1, SRRM3, SLC39A13, RILP, CAB39, TNFAIP8,
STAT3, HPCA, DSTN, ADARB1, CEP85L, AHNAK, UPK3BL2, MEAK7, MED23, MCC, CASS4, SEMA3C, CCSER2, TES, MTIF2, STMP1, RNFT1, EIF4E, CHMP4B, UTP25, RGS3, ANKHD1-EIF4EBP3, ANKHD1, CPLX2, NFATC2,
ATP8B2, ARHGAP32, ZSCAN31, THOC1, TBL1X, ARHGEF1, ANKRD36, OSGIN1, AQR, NFILZ, MEF2C, MEDAG, RPN2, RTN4, MICAL2, ST3GAL5, JAK2, STARD4, HNRNPA2B1, CBX3, CFLAR, RIN1, CCDC107, CRYAB, PXYLP1,
TSKU, PMCH, MATCAP2, SLC26A8, DCAF10, CTNNA2, SV2A, CD109, PRR7, ANXA4, NOTCH2NLC, FCHSD2, NR1D1, NEK2, AAK1, CALB1, RTF2, EIF2AK2, MRPL42, HEBP2, CDS1, ACIN1, PRR5, TMEM144, TM4SF4,
BCL3, IQCN, CCL26, RAPGEF3, LAMC1, SNAP25, METTL2A, TMEM242, PSMD3, ANLN, ZNF609, SPIDR, SPINK4, NPTN, FAM227B, DTWD1, CYB5R4, ICAM2, GBE1, GPR146, B3GALNT2, RABGAP1L, MTRNR2L10, NBN, IL6R,
CTNNA1, CRABP2, UBXN10, POR, PLA2G2C, ESYT1, DDX59, FBXW5, C8G, RBM19, SPACA6, RBSN, PITHD1, KRT18, GUK1, UFSP1, SPATA2, PLSCR2, LAD1, JRK, FADS3, ARHGAP10, SPIRE2, SEPTIN9, IL33R,
RPS6KA1, GSTA4, ERAP1, ZNF451, MST1, ABCC5, SDCBP, KIAA1586, EZR, PPARD, KBTBD7, BRD7, GPAT3, ANXA2, ANKRD36C, GDF11, CAT, ZYX, HNRNPL, B3GNT8, MRPL44, SYNPO, F3, EMP1, CDC5L,
BMF, H2AZ2, CHRNB2, MGST3, LRRC37B, PCDH1, DDX18, ALDH3B2, MAPK1, BCAS3, RAD54L2, SPI1, TRIP4, YIF1A, FADD, SIRT4, MBOAT7, KDM1A, BCL2L13, YTHDF2, SEZ6L2, ASPHD1, MAP1B, PTGER2, NCOA7,
RPS8, CDR2L, SLC25A37, LOC645177, KAT6A, LINC02909, SPRING1, RNFT2, DST, AURKAIP1, ALKBH7, N4BP2, GTF2H4, CXCL2, TGFB3, ITGA5, INTS12, GSTCD, RIF1, UNC13D, ALDOA, ROBO3, FAF1, AXL, OR8G2P,
ASF1B, CD55, LRRC8E, CDK5RAP1, SRPX2, FBXO46, EVI5L, TMEM43, CHCHD4, KLHL20, RAB30, BBS5, BSN, BMS1, VIT, RCOR3, NCOA3, SH3BP4, PSRC1, PRDX1, NPAT, ATM, RHOT1, PRPF18, C1QL4,
SEC13, PSMF1, LSM14A, PRPSAP1, NEU1, MRPS15, DHX9, PSMA1, TMC6, ECE1, AGBL3, RRM2B, RRAS, TOP3B, SRFBP1, FBXO4, EPN2, TPK1, SFT2D3, ZNF235, UBE2L3, RAB5B, KHDC1L, SMN2, SMN1,
BPTF, WDR74, PTK2, KYAT1, AIG1, MRPS23, SLC35E2A, TANK, USP17L5, USP17L30, USP17L29, USP17L28, USP17L27, USP17L26, USP17L25, USP17L24, PDE4D, MOB4, ELAPOR2, MAP1LC3B2, SMAGP, RHBDD1, RASEF, NEDD9, IPO13,
CAMTA1, TSEN54, SLC35A4, CASKIN2, APBB3, SBK3, FOXA1, COTL1, UPP1, BACH1, ACYP2, ZBTB43, GRSF1, CAST, ALDH3B1, TRUB2, SPOP, GRHL1, COQ4, PPP1R14B, NDUFAB1, RPL24, DGCR6L, CCDC88A, ISG15,
AMZ2, PRRC2B, NOLC1, LOC101928841, CCRL2, TCHP, DMPK, BCAS1, WASF2, ACP3, RAC1, CC2D1B, MXRA7, ATP6V1B2, FNIP2, TDP2, ACOT13, SLC2A12, NDUFA2, IK, DAXX, CEP120, ATP8B3, APPBP2, ACCS,
SLC9A8, MDM4, DYNC1I2, COQ8B, AP1M1, NUTM1, NOP10, EPS8, ZNF341, ZNF280A, ADAM15, SMIM5, SH3D19, GYPA, DDIT4, BARHL1, KANSL3, AFG3L2, SMIM14, AHCYL2, RBM45, NDUFS3, KBTBD4, ISYNA1, PIH1D2,
NKAPD1, IRF9, IL26, GABARAPL1, ELF1, DHDDS, CAPG, ZYG11B, ZFP69B, TIMM17A, PRDM10, PPFIBP2, PAQR4, LAPTM5, HLTF, SLC33A1, APOBEC3B, TTI2, TIMP1, TAP1, PSMD6, PSMB9, SLC9B1, NDUFAF4, MAP1LC3C,
KLHL32, JMJD1C, TRIOBP, LTBR, ABI1, LZTR1, TMTC2, TAL1, STX18, STON2, MRPS24, SLC41A2, OSBPL7, SPATA12, RINT1, CLTC, ZNF217, KPNA4, CCDC59, OSMR, LINC01638, LBR, SUGCT, SSH2, MPLKIP,
FHL1, VIRMA, FGD4, CPQ, ZCCHC3, RPP21, MIOS, HACL1, FRG1, BTD, S100A8, PPIF, DDX41, UIMC1, SCAND1, CAPNS1, AP3S2, TMEM87B, PPP2R5B, NCBP3, GMFB, COIL, ZBTB45, TRIM37, IPO4,
ANKAR, TGFBR2, SLC38A8, CREM, FOXO3, ASAH2B, NAB1, KIF22, LINC02905, TMEM256, DMAP1, SOCS5, RPL38, NXT2, LYPLA2, FAM13A, DSTYK, VTA1, USP3, PKN3, NMBR, NFKBIZ, SP1, TOR4A, MYO18A,
RSU1, OGG1, UBXN6, UBALD2, EPC1, TRIQK, SS18L2, KLHL21, BNIP1, THOC3, EXOC2, AHNAK2, ZNF93, RMND1, DCPH1, RBM28, IFI16, ARRDC2, SH3TC2, SGMS2, RASGRP3, IFT56, PRDM11, DNAJA3, ABLIM1,
TIMM10, TBCE, NDUFS7, SPPL2A, SMIM8, RAB3IL1, METTL2B, ZBTB20, NUP155, MRPS28, LRFN4, INTS5, HEXB, E2F6, ZNF649, PPT2, MRPL17, DYNLT2B, SLC7A11, GTPBP2, GPRC5A, INKA2, DDX20, GNB2, FUT1,
CBX4, SYTL2, STAT5B, RPL27, PHLDB3, ADGRF3, TCIRG1, RABGGTA, HSD17B11, DBF4B, WDR70, NBPF1, ILKAP, DTNA, ZNF641, TMEM248, GLRX, BZW2, NRSN2, LIMA1, KEAP1, HS1BP3, PDCL3, MAPK10, DPY19L4,
SRP68, KDM3A, HARS2, HARS1, UNC80, TACO1, POLDIP3, UQCC6, ROCK2, SARAF, ACTR1B, TUFT1, SYNE3, MGST2, NUDT13, HLCS, AKAP1, CDIPT, TOM1L2, TNRC6B, TMEM222, DRC3, CREBBP, DDX46, BAG6,
SMAP2, RSPH3, DNASE1L1, ABCF3, STON1, PPIB, GCLM, CACNB3, ARID5B, TBC1D15, NUP214, KAZN, AVPI1, TPRA1, TBK1, ACBD4, KMT5A, ZNF510, RUFY3, MCCC1, PSMD14, NLK, CTHRC1, DHX16, HIBADH,
PPIH, ADAR, RNF10, PHLDB1, NREP, MED18, HDDC2, EXOG, AMPD3, MMAA, PFDN4, PAFAH2, DAB2, SLC25A28, MYO1C, LSM11, KLC1, DHX30, TUBGCP3, PTPRN, NEURL2, CTSA, SLC24A1, SH2D5, RNF207,
INTS14, GABPB2, ATP2C1, TATDN3, NSL1, MTHFR, HIF1AN, CLCN6, TUBB2A, OSBP, KCNIP3, ZNF687, PTGS1, KLHDC8B, CCDC9B, BLVRB, TRMT2A, RANBP1, PARK7, OSBPL2, HPS6, GTF2H2C_2, GTF2H2C, CRBN, AFAP1,
SEC22C, KHSRP, GTPBP10, GATAD1, COMMD4, ALDH4A1, TTC21B, MRPS33, CDK12, TP53I3, RANGAP1, NQO1, DDX1, ADGRL1, STAT1, MRPS2, EML3, METTL13, PIERCE1, PCBP2, PAXX, WRN, TFAP2A, MCOLN1, USP12,
SMARCD1, SHISA5, PLEKHM3, KLHL41, GOT2, ETS2, PLEKHF2, TGFB1, SDHD, RETSAT, DAAM1, ACSL1, VAT1, RILPL1, PPP2R2A, NCEH1, ECH1, CWC22, ZBED8, TOMM40, SLC39A1, SCN1B, CCNT1, TMEM259, RUNX1

Factor: SMARCE1 (SWI/SNF related BAF chromatin remodeling complex subunit E1)
